Organism: Saccharomyces cerevisiae S288C
Source: Gene Ontology annotations
Aspect: biological process
Evidence codes: IDA direct assay; IEA electronic annotation; NAS non-traceable author statement

Genes annotated directly (7):
- DCS2 (5'-(N(7)-methyl 5'-triphosphoguanosine)-(mRNA) diphosphatase): involved in, IDA PMID:15240832; IEA
- DCS1 (5'-(N(7)-methyl 5'-triphosphoguanosine)-(mRNA) diphosphatase): involved in, IDA PMID:15240832; IEA
- TCO89 (Tco89p): involved in, NAS PMID:14736892
- TOR1 (phosphatidylinositol kinase-related protein kinase TOR1): involved in, NAS PMID:14736892
- LST8 (TOR complex subunit LST8): involved in, NAS PMID:14736892
- KOG1 (ubiquitin-binding TORC1 subunit KOG1): involved in, NAS PMID:14736892
- TOR2 (phosphatidylinositol kinase-related protein kinase TOR2): involved in, NAS PMID:14736892

Complexes and other annotated entities (2):
- TORC1 serine/threonine-protein kinase complex, TOR2 variant: involved in, NAS PMID:14736892
- TORC1 serine/threonine-protein kinase complex, TOR1 variant: involved in, NAS PMID:14736892

Further genes annotated to more specific terms (13):
- ERT1 (Ert1p)
- GAL3 (transcriptional regulator GAL3)
- GZF3 (Gzf3p)
- CBF1 (Cbf1p)
- GAL4 (galactose-responsive transcription factor GAL4)
- LSO2 (Lso2p)
- DAL80 (Dal80p)
- SSN8 (cyclin-dependent protein serine/threonine kinase regulator SSN8)
- GAL1 (galactokinase)
- SNF5 (Snf5p)
- GAL80 (transcription regulator GAL80)
- RAS2 (Ras family GTPase RAS2)
- SRB8 (Srb8p)

GO term: response to nutrient
Any process that results in a change in state or activity of a cell or an organism (in terms of movement, secretion, enzyme production, gene expression, etc.) as a result of a nutrient stimulus.
Identifier: GO:0007584
Synonyms: response to nutrients
Parent terms: is a response to nutrient levels; is a response to chemical
Child terms with annotated genes: cellular response to nutrient (14)
